Organism: Homo sapiens
Source: GeneSigDB
Tissue: Sarcoma
Study organism: Human
Platform: Agilent_Human1_cDNA
Source paper: PMID 15050898, Table21

Genes (77):
BCAP31, PPP1CC, ITGB1, MYL12A, KTN1, EIF3E, UGP2, HIF1A, SUMO1, EMP1, SF3B1, ESD, UBE2S, CAST, NDUFV1, HSP90B1, ZNF91, RCN1, GNG10, NDUFB7, CCN2, EEF1D, ID1, KRT81, TOMM40,
AP2S1, CDH13, SON, SDHD, PRMT1, CSRP1, SSB, ADAM9, TPM2, KIF23, OAT, UBE2E3, USP5, CDK1, ANLN, TARS1, APOBEC3B, SBDS, SYNGR2, EXT1, TOP2A, NID1, KIF5B, LAMA4, AP3S1,
PI4KA, PRDX3, TUBA4A, PRNP, EIF2S2, CCNA2, ENO2, PSMD14, GNL1, CAPZA1, PAIP1, ENO3, PSMA4, RCN2, MATR3, PGRMC1, HAT1, TM9SF4, PSMA3, TIMM17B, SCD, SFN, TPBG, CAV1, ALPL,
PSMC6, PIP4K2A

Signature: Sarcoma_Zucchini04_79genes
Table 2. Alkaline phosphatases (ALPs) are a family of cell surface glycoproteins that catalyze the hydrolysis of phosphomonoesters with release of
inorganic phosphate. Differentially expressed genes in Liver/bone/kidney ALP-transfected clones (U-2/ALP28 and U2/ALP40) showing high in vitro Liver/bone/kidney ALP activity compared with Liver/bone/kidney ALP-transfected clones (U-2/ALP23) showing low Liver/bone/kidney ALP activity
